Organism: Homo sapiens
Source: DisGeNET, curated associations
Class: Disease or Syndrome

Associated genes (93):
- COL2A1 (collagen type II alpha 1 chain): score 0.50; CTD; 2 papers
- COMP (cartilage oligomeric matrix protein): score 0.50; CTD; 1 papers
- MATN3 (matrilin 3): score 0.50; CTD; 0 papers
- TGFB1 (transforming growth factor beta 1): score 0.50; CTD; 1 papers
- DPEP1 (dipeptidase 1): score 0.42; CTD; 1 papers
- ALDH1A2 (aldehyde dehydrogenase 1 family member A2): score 0.42; CTD; 1 papers
- AGER (advanced glycosylation end-product specific receptor): score 0.40; CTD; 1 papers
- RUNX2 (RUNX family transcription factor 2): score 0.40; CTD; 1 papers
- FRZB (frizzled related protein): score 0.40; CTD; 0 papers
- IL1B (interleukin 1 beta): score 0.40; CTD; 1 papers
- SMAD3 (SMAD family member 3): score 0.40; CTD; 2 papers
- PPARG (peroxisome proliferator activated receptor gamma): score 0.40; CTD; 1 papers
- GDF5 (growth differentiation factor 5): score 0.40; CTD; 2 papers
- ASPN (asporin): score 0.40; CTD; 0 papers
- CTSK (cathepsin K): score 0.39; CTD; 1 papers
- SOD2 (superoxide dismutase 2): score 0.38; CTD; 3 papers
- FGF18 (fibroblast growth factor 18): score 0.37; CTD; 1 papers
- CALCA (calcitonin related polypeptide alpha): score 0.36; CTD; 1 papers
- CHI3L1 (chitinase 3 like 1): score 0.35; CTD; 1 papers
- TGM2 (transglutaminase 2): score 0.35; CTD; 1 papers
- TRPV4 (transient receptor potential cation channel subfamily V member 4): score 0.34; CTD; 1 papers
- CLU (clusterin): score 0.33; CTD; 2 papers
- CXCL2 (C-X-C motif chemokine ligand 2): score 0.33; CTD; 1 papers
- S100A4 (S100 calcium binding protein A4): score 0.33; CTD; 1 papers
- ACTB (actin beta): score 0.32; CTD; 1 papers
- BMP4 (bone morphogenetic protein 4): score 0.32; CTD; 1 papers
- ENO1 (enolase 1): score 0.32; CTD; 1 papers
- PLOD2 (procollagen-lysine,2-oxoglutarate 5-dioxygenase 2): score 0.32; CTD; 1 papers
- CXCL6 (C-X-C motif chemokine ligand 6): score 0.32; CTD; 1 papers
- SLC2A1 (solute carrier family 2 member 1): score 0.32; CTD; 1 papers
- VIM (vimentin): score 0.32; CTD; 2 papers
- EDIL3 (EGF like and discoidin domains 3): score 0.32; CTD; 1 papers
- BMP6 (bone morphogenetic protein 6): score 0.31; CTD; 1 papers
- COL1A2 (collagen type I alpha 2 chain): score 0.31; CTD; 1 papers
- CTSD (cathepsin D): score 0.31; CTD; 1 papers
- AKR1C1 (aldo-keto reductase family 1 member C1): score 0.31; CTD; 1 papers
- LTBP3 (latent transforming growth factor beta binding protein 3): score 0.31; CTD; 2 papers
- TFPI2 (tissue factor pathway inhibitor 2): score 0.31; CTD; 1 papers
- TRIM2 (tripartite motif containing 2): score 0.31; CTD; 1 papers
- GSTK1 (glutathione S-transferase kappa 1): score 0.31; CTD; 1 papers
- ACO1 (aconitase 1): score 0.30; CTD; 1 papers
- AK4 (adenylate kinase 4): score 0.30; CTD; 1 papers
- ATP1A3 (ATPase Na+/K+ transporting subunit alpha 3): score 0.30; CTD; 1 papers
- ATP6V1B2 (ATPase H+ transporting V1 subunit B2): score 0.30; CTD; 1 papers
- CLIC1 (CLIC family member 1): score 0.30; CTD; 1 papers
- COL6A2 (collagen type VI alpha 2 chain): score 0.30; CTD; 1 papers
- AKR1C2 (aldo-keto reductase family 1 member C2): score 0.30; CTD; 1 papers
- DDX3X (DEAD-box helicase 3 X-linked): score 0.30; CTD; 1 papers
- DPYSL2 (dihydropyrimidinase like 2): score 0.30; CTD; 1 papers
- EEF2 (eukaryotic translation elongation factor 2): score 0.30; CTD; 1 papers
- ESD (esterase D): score 0.30; CTD; 1 papers
- ETFA (electron transfer flavoprotein subunit alpha): score 0.30; CTD; 1 papers
- FTL (ferritin light chain): score 0.30; CTD; 1 papers
- GAPDH (glyceraldehyde-3-phosphate dehydrogenase): score 0.30; CTD; 1 papers
- GLS (glutaminase): score 0.30; CTD; 1 papers
- HADHA (hydroxyacyl-CoA dehydrogenase trifunctional multienzyme complex subunit alpha): score 0.30; CTD; 1 papers
- IDH2 (isocitrate dehydrogenase (NADP(+)) 2): score 0.30; CTD; 1 papers
- IDH3A (isocitrate dehydrogenase (NAD(+)) 3 catalytic subunit alpha): score 0.30; CTD; 1 papers
- MSN (moesin): score 0.30; CTD; 1 papers
- NDUFV1 (NADH:ubiquinone oxidoreductase core subunit V1): score 0.30; CTD; 1 papers
- NDUFS8 (NADH:ubiquinone oxidoreductase core subunit S8): score 0.30; CTD; 1 papers
- NME2 (NME/NM23 nucleoside diphosphate kinase 2): score 0.30; CTD; 1 papers
- OPA1 (OPA1 mitochondrial dynamin like GTPase): score 0.30; CTD; 1 papers
- PDHA1 (pyruvate dehydrogenase E1 subunit alpha 1): score 0.30; CTD; 1 papers
- PLCD1 (phospholipase C delta 1): score 0.30; CTD; 1 papers
- PLS3 (plastin 3): score 0.30; CTD; 1 papers
- POU3F3 (POU class 3 homeobox 3): score 0.30; CTD; 1 papers
- PPP2R1A (protein phosphatase 2 scaffold subunit Aalpha): score 0.30; CTD; 1 papers
- PSMB1 (proteasome 20S subunit beta 1): score 0.30; CTD; 1 papers
- RAN (RAN, member RAS oncogene family): score 0.30; CTD; 1 papers
- SDCBP (syndecan binding protein): score 0.30; CTD; 1 papers
- SDHA (succinate dehydrogenase complex flavoprotein subunit A): score 0.30; CTD; 1 papers
- SGCG (sarcoglycan gamma): score 0.30; CTD; 1 papers
- TXNRD1 (thioredoxin reductase 1): score 0.30; CTD; 1 papers
- VDAC2 (voltage dependent anion channel 2): score 0.30; CTD; 1 papers
- EZR (ezrin): score 0.30; CTD; 1 papers
- MYH13 (myosin heavy chain 13): score 0.30; CTD; 1 papers
- SCRN1 (secernin 1): score 0.30; CTD; 1 papers
- MVP (major vault protein): score 0.30; CTD; 1 papers
- TNFSF15 (TNF superfamily member 15): score 0.30; CTD; 1 papers
- PDCD6IP (programmed cell death 6 interacting protein): score 0.30; CTD; 1 papers
- TRAP1 (TNF receptor associated protein 1): score 0.30; CTD; 1 papers
- ADGRG2 (adhesion G protein-coupled receptor G2): score 0.30; CTD; 1 papers
- ACAA2 (acetyl-CoA acyltransferase 2): score 0.30; CTD; 1 papers
- SEC23A (SEC23 homolog A, COPII component): score 0.30; CTD; 1 papers
- P3H3 (prolyl 3-hydroxylase 3): score 0.30; CTD; 1 papers
- YWHAQ (tyrosine 3-monooxygenase/tryptophan 5-monooxygenase activation protein theta): score 0.30; CTD; 1 papers
- IMMT (inner membrane mitochondrial protein): score 0.30; CTD; 1 papers
- CLIC4 (CLIC family member 4): score 0.30; CTD; 1 papers
- HIBCH (3-hydroxyisobutyryl-CoA hydrolase): score 0.30; CTD; 1 papers
- DAPP1 (dual adaptor of phosphotyrosine and 3-phosphoinositides 1): score 0.30; CTD; 1 papers
- RCN3 (reticulocalbin 3): score 0.30; CTD; 1 papers
- ISOC2 (isochorismatase domain containing 2): score 0.30; CTD; 1 papers

Disease: Degenerative polyarthritis
UMLS: C0029408
